Organism: Homo sapiens
Source: MSigDB 2026.2.Hs, Human Phenotype Ontology

Members (7):
- COL9A3 (collagen type IX alpha 3 chain)
- PSMD12 (proteasome 26S subunit, non-ATPase 12)
- IFIH1 (interferon induced with helicase C domain 1)
- COL9A2 (collagen type IX alpha 2 chain)
- SLC26A2 (solute carrier family 26 member 2)
- BGN (biglycan)
- COL9A1 (collagen type IX alpha 1 chain)

Set: HP_ABNORMAL_RADIAL_EPIPHYSIS_MORPHOLOGY
Abnormal radial epiphysis morphology
Exact source: HP:0003999
